Organism: Homo sapiens
Source: miEAA, NPInter mature

microRNAs (3):
hsa-miR-186-3p, hsa-miR-214-5p, hsa-miR-379-3p

microRNA set: NONHSAG048143
